Structure: Caaaa
Species: Caenorhabditis elegans
Database: Alliance of Genome Resources curated wild-type expression
Description: embryonic cell
Identifier: WBbt:0005899
Parent terms: is a embryonic cell

Genes expressed here (2):
- hlh-2 (Helix-loop-helix protein hlh-2): (Nematoda Life Stage, immunohistochemistry) PMID:9187144
- pal-1 (Homeobox protein pal-1): (Nematoda Life Stage, immunohistochemistry) PMID:11133155
